Set: transcription factor TFIIH holo complex
Species: Homo sapiens
Database: Harmonizome dataset GO Cellular Component Annotations 2025
Link: http://amigo.geneontology.org/amigo/term/GO:0005675
Set type: cellular component
Association: gene-cellular component associations from curated gene annotations
Measurement: association by literature curation

Genes (12):
CCNH, GTF2H1, GTF2H5, GTF2H4, CDK7, ERCC2, GTF2H2C, MNAT1, GTF2H2, ERCC3, GTF2H3, MMS19
